Gene list: PMC7064093-CAM4-9-2085-s001.docx-0-AKT1 AKT1
Species: Homo sapiens
Database: Enrichr library Rummagene kinases
Study: PMC7064093
Set type: gene sets mined from supplementary tables of open-access papers
Resource: https://rummagene.com/

Genes (22):
MYCN, NQO1, GNAQ, ROS1, PDYN, TP53, ERCC2, CYP19A1, DYNC2H1, CCNE1, MLH1, LRP1B, CDKN2A, SMARCB1, BRCA1, ARID1A, CDKN2B, UGT1A1, IDH1, FGFR2, KDM6A, PPP2R1A
